GO term: SUMO ligase complex
Species: Bos taurus
Database: Gene Ontology annotations
Description: A protein ligase complex that enables protein sumoylation. Consists of a SUMO-protein transferase and other proteins that may confer substrate specificity of the complex.
Identifier: GO:0106068
Synonyms: SUMO transferase complex; SUMO-protein ligase complex; Sumoylation complex
Parent terms: is a transferase complex
Child terms with annotated genes: Smc5-Smc6 complex (6)
Aspect: cellular component
Evidence codes: IEA electronic annotation

Genes annotated directly (1):
- RANBP2 (RAN binding protein 2): part of, IEA

Further genes annotated to more specific terms (6):
- EID3 (EP300 interacting inhibitor of differentiation 3)
- NSMCE1 (NSE1 homolog, SMC5-SMC6 complex component)
- NSMCE2 (NSE2 (MMS21) homolog, SMC5-SMC6 complex SUMO ligase)
- NSMCE4A (NSE4 homolog A, SMC5-SMC6 complex component)
- SMC5 (structural maintenance of chromosomes 5)
- SMC6 (structural maintenance of chromosomes 6)
